epidermolysis bullosa simplex
Homo sapiens, Harmonizome dataset DISEASES Text-mining Gene-Disease Association Evidence Scores

Set type: disease
Association: gene-disease associations from automated text-mining of biomedical literature
Measurement: association by text-mining

Genes (69):
- KRT14 (keratin 14)
- KRT5 (keratin 5)
- PLEC (plectin)
- KRT81 (keratin 81)
- KRT9 (keratin 9)
- KRT86 (keratin 86)
- EXPH5 (exophilin 5)
- KRT1 (keratin 1)
- KRT10 (keratin 10)
- KRT2 (keratin 2)
- TGM5 (transglutaminase 5)
- DES (desmin)
- COL17A1 (collagen type XVII alpha 1 chain)
- KRT16 (keratin 16)
- SPINK6 (serine peptidase inhibitor Kazal type 6)
- SPINK9 (serine peptidase inhibitor Kazal type 9)
- KRTAP11-1 (keratin associated protein 11-1)
- KRT6A (keratin 6A)
- KRT17 (keratin 17)
- KRT6B (keratin 6B)
- DSC2 (desmocollin 2)
- GFAP (glial fibrillary acidic protein)
- CPSF4 (cleavage and polyadenylation specific factor 4)
- STUB1 (STIP1 homology and U-box containing protein 1)
- FLG (filaggrin)
- DUSP10 (dual specificity phosphatase 10)
- ITGB4 (integrin subunit beta 4)
- CTNND1 (catenin delta 1)
- GPT2 (glutamic--pyruvic transaminase 2)
- BFSP2 (beaded filament structural protein 2)
- PKP1 (plakophilin 1)
- KRT12 (keratin 12)
- DUSP5 (dual specificity phosphatase 5)
- FERMT1 (FERM domain containing kindlin 1)
- DSP (desmoplakin)
- STS (steroid sulfatase)
- CDSN (corneodesmosin)
- CHRNE (cholinergic receptor nicotinic epsilon subunit)
- DST (dystonin)
- KRT3 (keratin 3)
- VCL (vinculin)
- ACP1 (acid phosphatase 1)
- KRT4 (keratin 4)
- GPT (glutamic--pyruvic transaminase)
- KLK11 (kallikrein related peptidase 11)
- TRADD (TNFRSF1A associated via death domain)
- ITGA6 (integrin subunit alpha 6)
- HSPA1B (heat shock protein family A (Hsp70) member 1B)
- IVL (involucrin)
- DUSP6 (dual specificity phosphatase 6)
- COL7A1 (collagen type VII alpha 1 chain)
- KRT15 (keratin 15)
- GZMM (granzyme M)
- LPP (LIM domain containing preferred translocation partner in lipoma)
- GREM2 (gremlin 2, DAN family BMP antagonist)
- NEFM (neurofilament medium chain)
- PEPD (peptidase D)
- NID1 (nidogen 1)
- LORICRIN (loricrin cornified envelope precursor protein)
- JUP (junction plakoglobin)
- PGM1 (phosphoglucomutase 1)
- ATP2A2 (ATPase sarcoplasmic/endoplasmic reticulum Ca2+ transporting 2)
- HSPA1A (heat shock protein family A (Hsp70) member 1A)
- GLI2 (GLI family zinc finger 2)
- RICTOR (RPTOR independent companion of MTOR complex 2)
- CCL19 (C-C motif chemokine ligand 19)
- MAPK8 (mitogen-activated protein kinase 8)
- DMD (dystrophin)
- DSG1 (desmoglein 1)
